# protein serine/threonine kinase activity

Organism: Gallus gallus
Source: Gene Ontology annotations
Aspect: molecular function
Evidence codes: IBA biological aspect of ancestor; IDA direct assay; IEA electronic annotation; ISA sequence alignment; ISS sequence or structural similarity; TAS traceable author statement

Catalysis of the reactions: ATP + protein serine = ADP + protein serine phosphate, and ATP + protein threonine = ADP + protein threonine phosphate.

Genes annotated directly (10):
- ATVR1 (serine/threonine-protein kinase receptor): enables, IEA; ISA PMID:10885742
- CDK1 (cyclin dependent kinase 1): enables, TAS; IEA
- CDK9 (cyclin dependent kinase 9): enables, IEA; ISS
- CHEK1 (checkpoint kinase 1): enables, IEA; ISS
- DYRK2 (dual specificity tyrosine phosphorylation regulated kinase 2): enables, ISS; IBA
- MAPKAP1 (mitogen-activated protein kinase associated protein 1): contributes to, IEA
- MLST8 (MTOR associated protein, LST8 homolog): contributes to, IEA
- PRKDC (protein kinase, DNA-activated, catalytic polypeptide): enables, TAS; IEA; IBA; ISS
- RPTOR (regulatory associated protein of MTOR complex 1): contributes to, IEA
- SIK1 (salt inducible kinase 1): enables, IDA PMID:11027514; IEA

Genes annotated directly: enables, IEA; IBA (139):
A0A8V0XEA3, A0A8V0YXK2, A0A8V1AH12, AKT3, ALPK1, ATM, ATR, BMP2K, BRSK1, CAMKK1, CAMKK2, CDC2L1, CDC42BPB, CDK10, CDKL1, CDKL2, CLK1, CLK3, CLK4, CSNK1D, CSNK1E, CSNK1G1, CSNK1G2, CSNK2A2, CWF19L1,
DAPK1, DAPK2, DCLK1, DCLK2, DCLK3, DYRK1A, DYRK3, ERN1, ERN2, HIPK2, HIPK3, HUNK, ICK, LATS1, LATS2, LOC100857512, LOC100858386, LOC101750560, LOC107050335, LOC107050692, MAP3K1, MAP3K12, MAP3K13, MAP4K4, MAPK3,
MARK1, MAST2, MAST3, MAST4, MELK, MOK, MOS, MTOR, MYO3A, MYO3AL, MYO3B, NEK2, NEK4, NEK6, NEK7, NEK8, NEK9, NLK, NRK, NUAK1, NUAK2, PAK1, PAK2, PAK3, PAK4,
PAK6, PASK, PBK, PIK3R4, PIM1, PIM3, PINK1, PKN3, PLK1, PLK2, PLK3, PRKAA2, PRKCA, PRKCB, PRKCE, PRKCH, PRKCI, PRKCQ, PRKCZ, PRKD1, PRKD3, PRPF4B, RIOK1, RIOK3, RPS6KA5,
RPS6KB1, RPS6KB2, SBK1, SBK3, SETD6, SGK1, SGK3, SLK, SMG1, SNRK, SRPK1, SRPK2, STK16, STK17A, STK24, STK25, STK26, STK32A, STK38, STK39, STKLD1, TAOK1, TLK1, TLK2, TNIK,
TSSK3, TSSK6, TSSK6L, TTBK1, TTBK2, TTK, UHMK1, ULK1, ULK2, VRK1, VRK2, WNK1, WNK2, WNK4

Genes annotated directly: enables, IEA (180):
A0A8V0YTN5, A0A8V0YTP2, A0A8V0ZUU8, AAK1, AATK, ABL1, ABR, ACVR1B, ACVR1C, ACVRL1, AKT1, ALPK2, ALPK3, ANKK1, AURKB, BCR, BMPR1A, BMPR1B, BMPR2, BRAF, BRD2, BUB1, BUB1B, CAMK1, CAMK1D,
CAMK1G, CAMK2A, CAMK2B, CAMK2D, CAMK2G, CAMK4, CAMK4L, CASK, CDC42BPA, CDC7, CDK12, CDK13, CDK14, CDK15, CDK17, CDK18, CDK19, CDK2, CDK3, CDK5, CDK6, CDK7, CDK8, CDKL5, CHEK2,
CIITA, CIT, CLK2, CPNE3, DAPK3, DCAF1, DIPK1C, DSTYK, E1BWT0, EEF2K, EIF2AK1, EIF2AK2, EIF2AK3, EIF2AK4, GAK, GRK2, GRK4, GRK5, GRK6, GRK7, GSG2, GSK3A, HIPK1, HOMER2, IRAK4,
KALRN, KSR1, KSR2, LMTK2, LOC107055388, LOC426385, LRRK1, LRRK2, MAK, MAP2K1, MAP2K2, MAP2K3, MAP2K4, MAP2K5, MAP2K6, MAP3K14, MAP3K15, MAP3K19, MAP3K20, MAP3K4, MAP3K5, MAP3K6, MAP3K7, MAP3K8, MAP3K9,
MAP4K3, MAP4K5, MAPK10, MAPK8, MAPKAPK2, MAPKAPK3, MAPKAPK5, MARK3, MKNK1, MKNK2, MLK4, MYLK, MYLK2, MYLK3, MYLK4, MYLKSML, MYO18B, NEK1, NEK10, NEK11, NEK3, NEK5, NIM1K, NME7, OBSCN,
OXSR1, PAK5, PDIK1L, PDPK1, PHKG1, PIK3CA, PIK3CB, PIK3CG, PIKFYVE, PKN2, PLK4, PRKAA1, PRKACA, PRKACB, PRKCD, PRKG1, PRKG2, PRKX, PSKH1, RAF1, RIOK2, RIPK1, RIPK2, RIPK4, ROCK1,
ROCK2, RPS6KA1, RPS6KA2, RPS6KA3, RPS6KA6, SBK2, SGK2, SGK494, SIK2, SIK3, SPEG, STK17B, STK3, STK32B, STK32C, STK35, STK36, STK38L, STK40, TAF1, TBK1, TGFBR1, TGFBR2, TGFBR2L, TNK2,
TNNI3K, TOP1, TRIO, WEE1, WEE2

Genes annotated directly: enables, IBA; IEA (6):
MAPK14, FAM20C, MAPK11, IKBKE, MAPK13, MAPK12

Genes annotated directly: enables, IBA (10):
- CHUK (component of inhibitor of nuclear factor kappa B kinase complex)
- HTATIP2 (HIV-1 Tat interactive protein 2)
- LOC427783 (dual specificity testis-specific protein kinase 1-like)
- MAP3K3 (mitogen-activated protein kinase kinase kinase 3)
- MAPK15 (mitogen-activated protein kinase 15)
- MAPK4 (mitogen-activated protein kinase 4)
- STK31 (serine/threonine kinase 31)
- TESK1 (testis associated actin remodelling kinase 1)
- TESK2 (testis associated actin remodelling kinase 2)
- VRK3 (vaccinia related kinase 3)

Genes annotated directly: enables, IEA; IBA; ISS (5):
- CSNK2A1 (casein kinase 2 alpha 1)
- MASTL (microtubule associated serine/threonine kinase like)
- STK11 (serine/threonine kinase 11)
- STK4 (serine/threonine kinase 4)
- TAOK3 (TAO kinase 3)

Genes annotated directly: enables, IEA; ISS; IBA (5):
- ULK3 (unc-51 like kinase 3)
- LIMK1 (LIM domain kinase 1)
- LIMK2 (LIM domain kinase 2)
- STK10 (serine/threonine kinase 10)
- CSNK1A1 (casein kinase 1 alpha 1)

Shown not to apply (3):
- ILK (integrin linked kinase): enables, ISS
- MLKL (mixed lineage kinase domain like pseudokinase): enables, IBA
- NRBP1 (nuclear receptor binding protein 1): enables, IBA

Further genes annotated to more specific terms (12):
ACVR2B, CCNK, LOC101751669, ACVR2A, PDK3, A0A8V0ZRX3, PDK4, CCND3, MAPK9, DGKQ, PDK1, SOSTDC1

Identifier: GO:0004674
Parent terms: is a protein kinase activity
Child terms with annotated genes: transmembrane receptor protein serine/threonine kinase activity (15); 3-phosphoinositide-dependent protein kinase activity (1); DNA-dependent protein kinase activity (2); AMP-activated protein kinase activity (2); calcium/calmodulin-dependent protein kinase activity (17); myosin light chain kinase activity (6); cyclic nucleotide-dependent protein kinase activity (5); cyclin-dependent protein serine/threonine kinase activity (22); eukaryotic translation initiation factor 2alpha kinase activity (4); diacylglycerol-dependent serine/threonine kinase activity (13); G protein-coupled receptor kinase activity (8); MAP kinase activity (12); MAP kinase kinase kinase activity (17); ribosomal protein S6 kinase activity (4); pyruvate dehydrogenase (acetyl-transferring) kinase activity (3); MAP kinase kinase kinase kinase activity (3); RNA polymerase II CTD heptapeptide repeat kinase activity (10); IkappaB kinase activity (4); calcium-dependent protein serine/threonine kinase activity (8); GTP-dependent protein kinase activity (1); histone H3S10 kinase activity (2); histone H3T11 kinase activity (2); histone H3T6 kinase activity (2); histone H2AXS139 kinase activity (3); histone H3S28 kinase activity (1); histone H2AS1 kinase activity (1); [hydroxymethylglutaryl-CoA reductase (NADPH)] kinase activity (2); tau-protein kinase activity (11); histone H3T3 kinase activity (2); Rho-dependent protein serine/threonine kinase activity (1); histone H1-4S187 kinase activity (1); histone H2BS36 kinase activity (1); histone H2AT120 kinase activity (1)
